# positive regulation of chemotaxis (GO:0050921)

Organism: Caenorhabditis elegans
Source: WormEnrichr library Coexpression Predicted GO Biological Process 2018
Set type: genes predicted for the term from their co-expression with genes already linked to it

Genes (200):
abts-3, acr-5, acr-6, acy-2, aex-3, amt-3, arl-13, atf-7, bug-1, C01F1.6, cab-1, cal-4, camt-1, cdka-1, cha-1, chc-1, cho-1, ckk-1, ckr-2, cls-2, cmk-1, cpna-5, cyld-1, dab-1, daf-2,
daf-37, daf-4, daf-5, dgk-1, dkf-2, dop-1, dop-2, dop-3, dop-5, dop-6, dyn-1, eat-4, eat-6, egl-10, egl-2, egl-21, egl-36, egl-4, egl-47, egl-8, exp-1, F10E7.9, F21D12.3, F54C9.7, farl-11,
flp-1, flp-9, gap-3, gar-1, gar-2, gbb-1, gbb-2, gcy-18, gcy-28, gcy-32, gcy-8, glc-3, glr-1, glr-5, gpa-3, gpa-7, gpcp-1, grk-2, hda-4, hif-1, hipr-1, hpo-11, ida-1, ikke-1, irk-1,
jnk-1, K11H12.9, kcc-2, kcnl-2, kin-1, kin-4, kvs-1, lat-1, lgc-31, lgc-38, lgc-39, lgc-4, lgc-56, lgc-57, lgc-58, lim-4, lin-14, lin-41, lin-59, lip-1, lite-1, M04F3.5, madd-4, mak-1, marc-5,
marc-6, mca-3, mec-18, mec-4, mec-7, mef-2, mgl-2, mgl-3, mnk-1, mtm-3, mtm-6, nca-2, ncx-4, nhl-2, nhr-6, nkb-1, nlp-14, npr-14, npr-16, npr-18, npr-27, npr-28, npr-3, nsf-1, nxf-1,
olrn-1, osm-1, par-1, par-3, pcf-11, pde-1, pde-2, pde-3, pde-4, pde-6, pdfr-1, phkb-1, pitr-1, plc-1, pmr-1, ptl-1, ptp-3, qui-1, rab-3, rabx-5, rbf-1, rga-6, rimb-1, sax-7, sbt-1,
scd-2, ser-3, ser-7, skn-1, slo-2, snet-1, snf-6, snt-3, snt-4, sulp-1, syd-1, tag-180, tax-6, tbc-14, tbc-18, tbc-8, tom-1, tpa-1, trk-1, trp-2, twk-17, tyra-3, ubc-17, unc-10, unc-103,
unc-104, unc-11, unc-116, unc-13, unc-14, unc-16, unc-18, unc-2, unc-25, unc-26, unc-32, unc-41, unc-49, unc-53, unc-58, unc-7, unc-73, unc-77, unc-79, unc-80, unc-9, vab-1, Y40B10A.9, zfh-2, zfp-1
